Regulator (lncRNA or gene): LIN28B-AS1 (LIN28B antisense RNA 1)
Species: Homo sapiens
Database: LncTarD

Positively regulated targets (1):
- LIN28B (lin-28 RNA binding posttranscriptional regulator B): Lung adenocarcinoma, RNA stability, cell proliferation(+);cell metastasis(+); PMID 30353165
